Organism: Homo sapiens
Source: Harmonizome dataset GeneRIF Biological Term Annotations
Set type: biological term
Association: gene-biological term associations from literature-supported statements describing functions of genes
Measurement: association by literature curation

Genes (42):
- APOA5 (apolipoprotein A5)
- SNCA (synuclein alpha)
- TGFBI (transforming growth factor beta induced)
- ANK2 (ankyrin 2)
- SGK1 (serum/glucocorticoid regulated kinase 1)
- APOA4 (apolipoprotein A4)
- PTBP3 (polypyrimidine tract binding protein 3)
- GAL (galanin and GMAP prepropeptide)
- VPS53 (VPS53 subunit of GARP complex)
- RSAD2 (radical S-adenosyl methionine domain containing 2)
- BCHE (butyrylcholinesterase)
- APOA2 (apolipoprotein A2)
- NEWENTRY
- CAMP (cathelicidin antimicrobial peptide)
- ARL3 (ARF like GTPase 3)
- BCL2L1 (BCL2 like 1)
- CSTB (cystatin B)
- UNC119 (unc-119 lipid binding chaperone)
- BID (BH3 interacting domain death agonist)
- CD4 (CD4 molecule)
- SIVA1 (SIVA1 apoptosis inducing factor)
- KCNH2 (potassium voltage-gated channel subfamily H member 2)
- APOBEC3G (apolipoprotein B mRNA editing enzyme catalytic subunit 3G)
- GRK6 (G protein-coupled receptor kinase 6)
- TP53 (tumor protein p53)
- ADRB1 (adrenoceptor beta 1)
- ATP2B1 (ATPase plasma membrane Ca2+ transporting 1)
- SH3GLB1 (SH3 domain containing GRB2 like, endophilin B1)
- MSR1 (macrophage scavenger receptor 1)
- PLTP (phospholipid transfer protein)
- TAP1 (transporter 1, ATP binding cassette subfamily B member)
- BCL2A1 (BCL2 related protein A1)
- DCD (dermcidin)
- LACRT (lacritin)
- APOA1 (apolipoprotein A1)
- HMGB1 (high mobility group box 1)
- APP (amyloid beta precursor protein)
- YWHAB (tyrosine 3-monooxygenase/tryptophan 5-monooxygenase activation protein beta)
- ABCA1 (ATP binding cassette subfamily A member 1)
- ARF6 (ARF GTPase 6)
- ARF1 (ARF GTPase 1)
- APOE (apolipoprotein E)

Gene list: amphipathic
